Organism: Homo sapiens
Source: ChEA3 tissue library, heart
Content: genes co-expressed with the factor in samples of this tissue

Co-expressed genes (300):
MCUB, CD63, DHRS9, MYBPHL, KCNJ3, TRAJ39, FAM78B, SNX22, GJD2, ALG5, SPATS2L, RER1, ENTREP2, CFAP45, EIF2S2, SDF2, CPLX3, KCNK3, FEZ1, GTF2H5, TRAJ49, NPC2, RPL36AL, CEP15, POLR3H,
CCDC71L, RP11-49K24.6, SEC61B, RGS10, FRG1DP, TMCO1, PDLIM4, CXCL14, TRAC, TMEM79, RPS27L, EI24, POMP, SYF2, LENG9, AP4M1, MESD, CYB561, BLOC1S2, TXN, GGACT, YIPF2, TSEN34, KCNK1, GCC1,
TOMM7, CSTB, SERP1, AGA, RAB1A, NUCB2, RAB31, SEM1, STK16, ZBED2, APC2, TXNDC17, CDKN2A, RNF39, ORMDL2, INPP1, SFT2D1, TXNL4A, AMZ2P1, TBCA, BRF2, CST6, CST4, JAGN1, PGRMC2,
ARL3, CATSPERH, CNP, BASP1, PTRHD1, TMT1B, ACOT4, EEF1AKMT1, LMAN1L, RP11-561B11.2, ARL4D, CHMP5, SPAG8, CETN2, RABEPK, KCTD1, SNRPB2, PSENEN, RPL12P16, OSR1, RP4-583P15.15, MED10, COMT, PET100, TFAP2A,
NNMT, LITAF, NAT1, SYNC, ZCRB1, ETHE1, CMTM7, POLR2E, ERP44, EGFL6, CIMAP1C, HINT1, BRK1, UBA52, RAB33A, NSA2, SBK2, COMMD6, FRG1, ALG2, OAZ1, P2RY11, NEK6, VCF1, GS1-393G12.13,
ERP29, RPS28, CNIH1, PFDN4, EIF2AK1, IL18BP, TBX19, SEC61G, EGFL8, RPLP1, MAGEH1, SYS1, FOXP3, LAMP1, RPS19, MEA1, TRMT112, ADTRP, DHRS7, RPS27A, CAMLG, TRNP1, HMCES, CENATAC, ARHGEF35,
C1orf56, RNF7, DYNLT4, AC009245.3, SLC25A26, SHLD2P1, NFXL1, RPL34, JTB, DENND10, SNRPF, SLC35H1, NMUR1, MIF4GD, RPL41, SRPRB, FKBP7, GTF2IRD1P1, DNAJC25, B3GNT4, NUDT17, OXCT2P1, PERP, RPS23, SLC6A5,
MBD4, PWP1, GATC, GNL1, RAD9A, AP3S1, SH2D7, RPL38, RP1-292B18.1, NOL7, RSPH9, DHRSX, CCDC74BP1, DDTL, BLOC1S4, CLUL1, PSMA5, PRR5L, CNTD1, RP11-758I14.3, RPS14, TMA7, NACA4P, RPL37A, CIMIP2A,
RPL37, SPCS2, FRG1CP, MTATP8P1, KDELR2, RP11-468E2.2, LTB4R2, LRRC75A, ATP6V1C2, DEGS2, IFT52, IER3IP1, RBIS, SYCE1L, TPD52L1, HOXA13, RNF187, RPL23AP57, PSMA7, SST, RP11-290O12.1, GMPPB, HPCA, RSPO2, TBL2,
NECTIN4, TTC22, DLX5, FBLN1, FOXQ1, PITX1, SMIM14, APRT, ENY2, SOD3, POLR2L, SMCO3, FSCN3, KCNA5, CNIH4, ZNF428, POU5F1B, MRPS21, DNASE2, RP11-356M20.2, PHLDA2, GASK1A, SEZ6L2, CCL7, DNAJC8,
RPS26, WIPI2, SLC19A1, SNRNP27, MMACHC, AAGAB, YWHAB, ZMAT2, CAPN12, GRIA1, SLC66A3, TOMM22, SRP72, PHLDA3, RPL23AP31, SNRPG, TCP1, TFPI2, EME2, RPL36A, NABP1, CTD-2192J16.22, KLK11, NR2C2AP, XAGE2,
NMNAT2, NUMBL, CLDN22, CKLF, EYA2, EIF5AL1, SNU13, FAM114A1, GALNTL5, RP11-341N2.5, CCZ1, RP11-529J17.3, GPR37L1, EPSTI1, PDGFA, ATG12, RPS21, COX7A2L, SRP14, RP11-345J4.5, SNAI2, ALG1, SNX2, RPL10AP6, PIN4

Transcription factor: SHOX2 (SHOX homeobox 2)
